# Bamforth-Lazarus syndrome

Organism: Mus musculus
Source: Alliance of Genome Resources disease annotations
Evidence codes: IEA electronic annotation; TAS traceable author statement

A hypothyroidism that is characterized by thyroid dysgenesis, cleft palate, spiky hair and bifid epiglottis, has material basis in homozygous mutation in the FKHL15 gene on chromosome 9q22.

Associated genes (1):
- Foxe1 (forkhead box E1): implicated, TAS (Foxe1<tm1Rdl>) PMID:9697704; TAS (Foxe1<tm1Rdl>) PMID:15367491 | implicated via orthology, IEA based on FOXE1 (Hsa)

Identifier: DOID:0050655
Synonyms: athyroidal hypothyroidism with spiky hair and cleft palate; Bamforth syndrome; BAMLAZ; Hypothyroidism cleft palate; hypothyroidism, thyroidal or athyroidal, with spiky hair and cleft palate; thyroidal hypothyroidism with spiky hair and cleft palate
Parent terms: is a hypothyroidism; is a hair disease; is a cleft palate; is a Multiple Abnormalities
